Structure: branchial pouch endoderm
Species: Mus musculus
Database: Alliance of Genome Resources curated wild-type expression
Identifier: EMAPA:35191
Parent terms: is a branchial arch endoderm; part of branchial pouch
Child terms with annotated genes: 1st branchial pouch endoderm (14); 2nd branchial pouch endoderm (15); 3rd branchial pouch endoderm (29); 4th branchial pouch endoderm (10)
Aspect: anatomical structure

Genes expressed here (16):
- Tgfb2 (transforming growth factor, beta 2): (TS17, RNA in situ) PMID:1373953
- Nkx2-6 (NK2 homeobox 6): (TS14, RNA in situ) PMID:18328475
- Esrp1 (epithelial splicing regulatory protein 1): (TS17, RNA in situ) PMID:23233200
- Fn1 (fibronectin 1): (TS15, RNA in situ) PMID:20807571
- Six2 (sine oculis-related homeobox 2): (TS13, RNA in situ) PMID:28122228
- Bax (BCL2-associated X protein): (TS17, RNA in situ) PMID:29775594
- Rdh10 (retinol dehydrogenase 10 (all-trans)): (TS17, RNA in situ) PMID:17849458
- Cd44 (CD44 antigen): (TS17, immunohistochemistry) PMID:7507029
- Bak1 (BCL2-antagonist/killer 1): (TS17, RNA in situ) PMID:29775594
- Pax9 (paired box 9): (TS15, RNA in situ) PMID:24650709; (TS14, RNA in situ) PMID:24650709
- Edn1 (endothelin 1): (TS17, RNA in situ) PMID:25725491
- Pax1 (paired box 1): (TS17, RNA in situ) PMID:14504237
- Foxe1 (forkhead box E1): (TS17, RNA in situ) PMID:9214635
- Fgf15 (fibroblast growth factor 15): (TS16, RNA in situ) PMID:15081372; (TS13, RNA in situ) PMID:15081372
- Pbx1 (pre B cell leukemia homeobox 1): (TS17, immunohistochemistry) PMID:15581866; (TS15, immunohistochemistry) PMID:18849531
- Isl1 (ISL1 transcription factor, LIM/homeodomain): (TS13, RNA in situ) PMID:18328475; (TS14, RNA in situ) PMID:18328475

Further genes annotated to more specific terms (28):
Fgf4 Hoxa3 Tbx1 Gata3 Casr Hoxb1 Nog Ccl21a Pth Fgf8 Cdkn1a Nbl1 Mki67 Fgf3 Otx2 Bmp4 Foxi3 Ptch1 Sp5 Foxn1 Prrx2 Gad1 Ccl21b Sox2 Gcm2
Nkx2-5 Foxg1 Ccl21c
